Organism: Homo sapiens
Source: GTRD 20.06 (part 3 of 5)
Method: at least one ChIP-seq meta-cluster of the factor in the promoter, -1000 to +100 bp from the transcription start site

Bound genes, continued:
EOMES, EP300, EP300-AS1, EP400, EP400P1, EPAS1, EPB41, EPB41L1, EPB41L2, EPB41L3, EPB41L4A-DT, EPB41L4B, EPB41L5, EPC1, EPC1-AS1, EPC2, EPCAM, EPCIP-AS1, EPDR1, EPG5, EPHA10, EPHA3, EPHA5, EPHA5-AS1, EPHA6,
EPHA7, EPHB1, EPHB3, EPHB6, EPHX1, EPHX2, EPM2A, EPM2A-DT, EPM2AIP1, EPN2, EPOR, EPRS1, EPS15, EPS15-AS1, EPS15L1, EPS8, EPS8L1, ERAL1, ERAP1, ERBB2, ERBB3, ERBIN, ERC1, ERC2, ERCC1,
ERCC2, ERCC3, ERCC4, ERCC5, ERCC6, ERCC6L, ERCC6L2, ERCC6L2-AS1, ERCC8, ERF, ERG, ERGIC1, ERGIC2, ERGIC3, ERH, ERI2, ERI3, ERICH1, ERICH6, ERICH6-AS1, ERLEC1, ERLIN1, ERMAP, ERMP1, ERO1A,
ERO1B, ERP29, ERP44, ERRFI1, ERV3-1, ERVK3-1, ESAM, ESCO1, ESCO2, ESD, ESF1, ESM1, ESPN, ESR1, ESRP2, ESRRA, ESRRB, ESYT1, ETF1, ETFA, ETFB, ETFBKMT, ETFDH, ETFRF1, ETHE1,
ETNK2, ETS1, ETV1, ETV3, ETV4, ETV5, ETV6, EVA1A, EVA1C, EVI5, EVI5L, EVX1, EWSAT1, EWSR1, EXD1, EXD2, EXD3, EXO1, EXO5, EXOC1, EXOC1L, EXOC2, EXOC3, EXOC4, EXOC6B,
EXOC7, EXOG, EXOSC1, EXOSC2, EXOSC3, EXOSC4, EXOSC5, EXOSC6, EXOSC7, EXOSC8, EXOSC9, EXPH5, EXT2, EXTL2, EXTL3, EXTL3-AS1, EYA1, EYA2, EYA4, EZH1, EZH2, EZR, EZR-AS1, F11R, F8,
FAAH, FAAH2, FAAP100, FAAP20, FAAP24, FABP3, FABP5P3, FABP5P5, FADD, FADS1, FADS2, FADS3, FAF1, FAHD2A, FAIM, FAIM2, FALEC, FAM110A, FAM111A, FAM111A-DT, FAM111B, FAM114A2, FAM117A, FAM120AOS, FAM120B,
FAM131A, FAM131B, FAM131B-AS2, FAM133A, FAM133B, FAM135A, FAM13A, FAM13C, FAM149B1, FAM156A, FAM162A, FAM167A, FAM168A, FAM171B, FAM174A-DT, FAM174B, FAM184A, FAM185A, FAM187A, FAM193A, FAM193B, FAM199X, FAM204A, FAM20A, FAM20B,
FAM216A, FAM217B, FAM218A, FAM219A, FAM219B, FAM21EP, FAM220A, FAM221A, FAM221B, FAM222A, FAM222B, FAM227A, FAM227B, FAM228B, FAM229B, FAM234A, FAM234B, FAM241B, FAM24B, FAM32A, FAM3C, FAM43A, FAM47E, FAM47E-STBD1, FAM53A,
FAM53B, FAM66B, FAM66C, FAM76B, FAM81A, FAM86B1, FAM86B2, FAM86DP, FAM86FP, FAM86HP, FAM86JP, FAM86MP, FAM89B, FAM8A1, FAN1, FANCA, FANCB, FANCE, FANCG, FANCI, FANCL, FANCM, FANK1, FAR1, FAR2,
FARP2, FARS2, FARSA, FASN, FASTK, FASTKD1, FASTKD3, FASTKD4, FASTKD5, FAU, FAXC, FAXDC2, FBF1, FBH1, FBL, FBLIM1, FBLL1, FBN1, FBN1-DT, FBN3, FBRS, FBRSL1, FBXL14, FBXL15, FBXL17,
FBXL18, FBXL19, FBXL19-AS1, FBXL20, FBXL4, FBXL5, FBXL8, FBXL9P, FBXO10, FBXO11, FBXO15, FBXO16, FBXO2, FBXO21, FBXO24, FBXO25, FBXO27, FBXO28, FBXO30, FBXO31, FBXO33, FBXO34, FBXO34-AS1, FBXO36, FBXO38,
FBXO4, FBXO41, FBXO42, FBXO45, FBXO46, FBXO5, FBXO7, FBXO8, FBXW11, FBXW5, FBXW7, FBXW8, FCGRT, FCHO1, FCHO2, FCMR, FDFT1, FDPS, FDX2, FDXR, FEM1A, FEM1C, FEN1, FER, FES,
FEZF1, FEZF1-AS1, FFAR4, FGD4, FGD5-AS1, FGF1, FGF11, FGF12, FGF12-AS1, FGF13, FGF13-AS1, FGF14, FGF14-AS2, FGF18, FGF19, FGF20, FGF21, FGF5, FGF9, FGFBP3, FGFR1, FGFR1OP2, FGFR2, FGFR4, FGGY,
FH, FHIP1A, FHIP1A-DT, FHIP1B, FHIP2B, FHIT, FHL1P1, FHL2, FHOD1, FHOD3, FIBP, FICD, FIG4, FIGN, FIGNL1, FIGNL2-DT, FILIP1, FIP1L1, FIRRE, FIRRM, FIS1, FITM2, FIZ1, FJX1, FKBP10,
FKBP11, FKBP14, FKBP15, FKBP1A, FKBP1B, FKBP2, FKBP3, FKBP4, FKBP5, FKBP7, FKBP8, FKBPL, FKTN, FKTN-AS1, FLACC1, FLAD1, FLCN, FLG-AS1, FLI1, FLJ13224, FLJ30679, FLJ33534, FLJ38576, FLNC-AS1, FLOT2,
FLRT3, FLT3, FLT3LG, FLVCR1, FLYWCH1, FLYWCH2, FMC1, FMC1-LUC7L2, FMN1, FMN2, FMNL2, FMNL3, FN3KRP, FNBP1, FNBP4, FNDC1-AS1, FNDC3A, FNDC3B, FNDC5, FNIP2, FNTA, FNTB, FOCAD-AS1, FOS, FOSB,
FOSL1, FOSL2, FOXA1, FOXA3, FOXB1, FOXC2, FOXD3-AS1, FOXF1, FOXF2, FOXG1, FOXJ2, FOXJ3, FOXK2, FOXM1, FOXN2, FOXN3, FOXN3-AS1, FOXO3, FOXO4, FOXP1, FOXP2, FOXP4, FOXP4-AS1, FOXQ1, FPGS,
FPGT, FPGT-TNNI3K, FRA10AC1, FRAS1, FRAT1, FREM2, FRG1, FRG1-DT, FRG1BP, FRG1FP, FRG1HP, FRMD3, FRMD4A, FRMD4B, FRMD5, FRMD6, FRMD6-AS1, FRMPD4, FRS2, FRS3, FRYL, FSAF1, FSBP, FSCN1, FSD1,
FSD1L, FST, FSTL3, FTH1, FTL, FTO, FTSJ1, FTSJ3, FTX, FUBP1, FUBP3, FUCA1, FUCA2, FUNDC1, FUNDC2, FURIN, FUS, FUT8, FUZ, FXR1, FXR2, FXYD5, FXYD7, FYCO1, FYN,
FYRD1, FYTTD1, FZD1, FZD2, FZD3, FZD5, FZD6, FZD7, FZD9, FZR1, G3BP2, G6PC3, GAB1, GAB3, GABARAP, GABARAPL1, GABARAPL2, GABBR1, GABBR2, GABPA, GABPB1, GABPB2, GABRQ, GAD1, GADD45A,
GADD45G, GADD45GIP1, GAK, GAL3ST4, GALC, GALE, GALK1, GALK2, GALNT1, GALNT10, GALNT13, GALNT14, GALNT16, GALNT18, GALNT2, GALNT3, GALNT4, GALNT6, GALNT7, GALNT7-DT, GALNT9, GALNTL5, GALT, GAN, GANAB,
GANC, GAPDH, GAPDHP22, GAPVD1, GAR1, GAR1-DT, GAREM1, GAREM2, GARIN5A, GARNL3, GARRE1, GART, GAS1, GAS1RR, GAS2, GAS2L1, GAS2L3, GAS5, GAS7, GATA2, GATA3, GATA3-AS1, GATA4, GATA6, GATA6-AS1,
GATAD1, GATAD2A, GATAD2B, GATB, GATC, GATM, GBA1, GBA1LP, GBA2, GBF1, GBX2, GBX2-AS1, GCA, GCAT, GCC1, GCC2, GCC2-AS1, GCDH, GCFC2, GCGR, GCHFR, GCLC, GCLM, GCN1, GCNT1,
GCNT2, GCSH, GDAP1, GDAP2, GDE1, GDF11, GDF15, GDF5, GDF9, GDI1, GDNF, GDPD1, GDPD2, GDPD5, GDPGP1, GEMIN2, GEMIN4, GEMIN5, GEMIN6, GEMIN7, GEMIN8, GET1, GET3, GET4, GFI1,
GFI1B, GFM1, GFM2, GFOD1, GFOD2, GFOD3P, GFPT1, GFPT2, GFRA1, GFRA2, GGA1, GGA2, GGA3, GGACT, GGCT, GGN, GGNBP2, GGPS1, GGT1, GGT7, GGTA1, GHDC, GHITM, GHR, GID4,
GID8, GIHCG, GIN1, GINM1, GINS1, GINS2, GINS3, GINS4, GIPC1, GIPC2, GIPR, GIT2, GJA1, GJA3, GJB2, GJC1, GJC3, GK, GLA, GLB1, GLB1L, GLB1L3, GLCCI1, GLCE, GLDC,
GLE1, GLG1, GLI1, GLI2, GLI3, GLI4, GLIPR1L2, GLIPR2, GLIS2, GLIS3, GLMN, GLMP, GLO1, GLOD4, GLRX2, GLRX3, GLRX5, GLS, GLS2, GLT8D1, GLT8D2, GLTC1, GLTP, GLUD1, GLUD1P3,
GLUL, GLYATL1, GLYATL1-AS1, GLYR1, GM2A, GMCL1, GMDS, GMDS-DT, GMEB1, GMEB2, GMFB, GMIP, GMNN, GMPPA, GMPPB, GMPR, GNA11, GNA12, GNA13, GNA15-DT, GNAI2, GNAI3, GNAL, GNAQ, GNAS-AS1,
GNAZ, GNB1, GNB1-DT, GNB2, GNB5, GNE, GNG12, GNG12-AS1, GNG5, GNGT1, GNL1, GNL3, GNPAT, GNPDA2, GNPNAT1, GNPTAB, GNPTG, GNRHR2, GNS, GOLGA1, GOLGA3, GOLGA5, GOLGA7, GOLGA8B, GOLIM4,
GOLM2, GOLPH3, GOLPH3L, GON4L, GON7, GOPC, GORAB-AS1, GORASP1, GOSR1, GOSR2, GOT2, GPALPP1, GPAM, GPANK1, GPATCH2, GPATCH2L, GPATCH3, GPATCH4, GPATCH8, GPBP1, GPBP1L1, GPC2, GPC6, GPCPD1, GPER1,
GPHN, GPHRA, GPHRB, GPI, GPLD1, GPN1, GPN3, GPNMB, GPR107, GPR108, GPR137, GPR137C, GPR146, GPR149, GPR158, GPR160, GPR162, GPR176, GPR176-DT, GPR180, GPR199P, GPR27, GPR3, GPR37, GPR39,
GPR42, GPR6, GPR63, GPR85, GPRASP2, GPRASP3, GPRC5A, GPRC5C, GPS1, GPS2, GPSM2, GPSM3, GPT2, GPX1, GPX3, GPX4, GRAMD1A, GRAMD1B, GRAMD1C, GRAMD2B, GRB10, GRB2, GREP1, GRID1-AS2, GRID2IP,
GRIK5, GRIP1, GRIPAP1, GRK3, GRK3-AS1, GRK4, GRK5, GRK6, GRM2, GRM3, GRM8, GRN, GRPEL1, GRPEL2, GRSF1, GRWD1, GS1-24F4.2, GSE1, GSG1L, GSK3A, GSK3B, GSK3B-DT, GSPT1, GSR, GSS,
GSTA4, GSTCD, GSTK1, GSTZ1, GSX1, GTF2A1, GTF2A1-AS1, GTF2A2, GTF2E1, GTF2E2, GTF2F1, GTF2F2, GTF2H1, GTF2H2C, GTF2H3, GTF2H4, GTF2I, GTF2IP12, GTF2IP4, GTF3A, GTF3C2, GTF3C2-AS2, GTF3C3, GTF3C5, GTF3C6,
GTPBP1, GTPBP2, GTPBP3, GTPBP4, GTPBP6, GTPBP8, GTSE1, GTSE1-DT, GUCD1, GUCY1A2, GUCY1B1, GUK1, GULP1, GUSB, GUSBP1, GUSBP2, GVQW3, GXYLT1, GXYLT2, GYG1, GYS1, GZF1, H1-0, H1-4, H1-9P,
H2AC12, H2AC25, H2AC7, H2AX, H2AZ1, H2AZ2, H2AZ2-DT, H2BC12, H2BC13, H2BC15, H2BC26, H2BC6, H2BC8, H3-3A, H3-3B, H3C6, H3C9P, H3P3, H4C1, H4C5, HABP4, HACD1, HACD2, HACD3, HACE1,
HACL1, HACL2, HAPLN1, HAPLN2, HAPSTR1, HAPSTR2, HAR1B, HARBI1, HARS1, HARS2, HASPIN, HAT1, HAUS2, HAUS5, HAUS5-DT, HAVCR2, HAX1, HBEGF, HBP1, HBS1L, HCFC1, HCFC1R1, HCFC2, HCG15, HCG20,
HCG27, HCG9, HCRTR2, HDAC10, HDAC11, HDAC11-AS1, HDAC3, HDAC4, HDAC4-AS1, HDAC5, HDAC6, HDAC7, HDAC8, HDDC2, HDDC3, HDGF, HDGFL2, HDHD2, HDHD3, HDHD5, HDHD5-AS1, HDIP1, HDLBP, HEATR1, HEATR6,
HEBP1, HEBP2, HECTD3, HECTD4, HECW2, HEG1, HELB, HELZ, HELZ2, HEMK1, HEMK2, HERC1, HERC3, HERC4, HERC5, HERPUD1, HERPUD2, HERPUD2-AS1, HES1, HES4, HES6, HES7, HEXA, HEXA-AS1, HEXB,
HEXD, HEXIM1, HEXIM2, HEY1, HEY2, HEY2-AS1, HFM1, HGH1, HGS, HGSNAT, HHATL, HHATL-AS1, HHEX, HHIP, HIBCH, HIC1, HIF1A, HIF1A-AS3, HIF1AN, HIF3A, HIGD2A, HIGD2B, HIKESHI, HINFP, HINT1,
HINT2, HIP1, HIP1R, HIPK1, HIPK1-AS1, HIPK3, HIRA, HIRIP3, HIVEP1, HIVEP2, HIVEP3, HK1, HK2, HK2-DT, HLA-A, HLA-B, HLA-DMA, HLA-DPA1, HLA-DPB1, HLA-DQA1, HLA-DQB1, HLA-F, HLA-F-AS1, HLA-L, HLTF,
HLX, HLX-AS1, HMBOX1, HMCN1, HMG20A, HMG20B, HMGA2, HMGB1, HMGB2, HMGB3P29, HMGCL, HMGCR, HMGCS1, HMGN2, HMGN3, HMGXB3, HMGXB4, HMMR, HMOX1, HMOX2, HMSD, HMX1, HMX3, HNRNPA0, HNRNPA1,
HNRNPA2B1, HNRNPA3, HNRNPAB, HNRNPC, HNRNPD, HNRNPDL, HNRNPF, HNRNPH1, HNRNPH2, HNRNPH3, HNRNPK, HNRNPL, HNRNPLL, HNRNPM, HNRNPU, HNRNPUL1, HNRNPUL2, HNRNPUL2-BSCL2, HOGA1, HOMER1, HOMER2, HOMEZ, HOOK1, HOOK2, HOOK3,
HOPX, HOTAIR, HOTAIRM1, HOXA1, HOXA10-AS, HOXA13, HOXA7, HOXA9, HOXB-AS1, HOXB-AS3, HOXB13, HOXB2, HOXB6, HOXC13, HOXC4, HOXC5, HOXC6, HOXD11, HOXD13, HOXD3, HOXD8, HP1BP3, HPCA, HPCAL1, HPCAL4,
HPF1, HPRT1, HPS4, HPS5, HPS6, HPSE, HRAS, HRCT1, HROB, HS1BP3, HS2ST1, HS3ST3A1, HS3ST3B1, HS3ST5, HS6ST3, HSCB, HSD11B1L, HSD11B2, HSD17B1-AS1, HSD17B10, HSD17B13, HSD17B14, HSD17B4, HSD17B6, HSD17B7,
HSD17B7P2, HSD17B8, HSD52, HSDL1, HSDL2, HSF2, HSF2BP, HSF4, HSP90AA1, HSP90AB1, HSP90B1, HSPA13, HSPA1B, HSPA2, HSPA2-AS1, HSPA6, HSPA8, HSPA9, HSPB3, HSPB6, HSPB7, HSPB9, HSPBAP1, HSPBP1, HSPD1,
HSPE1, HSPE1-MOB4, HSPG2, HTATSF1, HTD2, HTR2B, HTR7, HTR7P1, HTRA2, HTRA3, HTT, HTT-AS, HUNK, HUS1, HUWE1, HYAL2, HYAL3, HYCC1, HYCC2, HYI, HYI-AS1, HYOU1, IAH1, IARS1, IBA57,
IBA57-DT, IBTK, ICAM3, ICE1, ICE2, ID2, ID2-AS1, ID3, ID4, IDE, IDH1, IDH1-AS1, IDH3A, IDH3B, IDH3G, IDI1, IDNK, IDS, IER2, IER3IP1, IER5, IFFO1, IFFO2, IFI27L1, IFI27L2,
IFI30, IFIH1, IFIT1, IFNAR1, IFNAR2, IFNGR1, IFRD1, IFRD2, IFT122, IFT140, IFT172, IFT20, IFT22, IFT25, IFT27, IFT38, IFT46, IFT54, IFT56, IFT70A, IFT74, IFT74-AS1, IFT88, IFTAP, IGBP1,
IGDCC3, IGDCC4, IGF1R, IGF2, IGF2BP2, IGF2BP3, IGFBP2, IGFL4, IGHA2, IGHMBP2, IGHV3-29, IGHV3-32, IGHVIII-25-1, IGKC, IGLON5, IGSF21, IGSF3, IGSF9B, IK, IKBIP, IKBKB, IKBKB-DT, IKZF2, IKZF3, IKZF4,
IKZF5, IL10RA, IL11RA, IL12A-AS1, IL12B, IL13RA1, IL15RA, IL17RA, IL17RB, IL17RC, IL17REL, IL1R1, IL1RN, IL23A, IL2RG, IL4I1, IL5, IL5RA, IL6, ILF2, ILF3, ILF3-DT, ILK, ILKAP, ILRUN,
ILRUN-AS1, IMMP1L, IMMP2L, IMP3, IMP4, IMPA2, IMPACT, IMPDH1, IMPDH2, INCA1, ING1, ING2, ING3, ING4, ING5, INHA, INHBE, INIP, INKA1, INKA2, INO80, INO80B, INO80B-WBP1, INO80C, INO80D,
INO80E, INPP1, INPP4A, INPP5A, INPP5B, INPP5E, INPP5F, INPP5J, INPP5K, INPPL1, INSIG1, INSIG1-DT, INSIG2, INSM2, INSR, INSYN1, INSYN2A, INTS1, INTS10, INTS12, INTS13, INTS14, INTS15, INTS2, INTS3,
INTS4, INTS5, INTS6, INTS6-AS1, INTS6L, INTS6L-AS1, INTS7, INTS9, INTU, INVS, IP6K1, IP6K2, IPCEF1, IPO11, IPO13, IPO4, IPO5, IPO7, IPO8, IPO9, IPO9-AS1, IPPK, IQANK1, IQCB1, IQCC,
IQCE, IQCH, IQGAP1, IQGAP2, IQGAP3, IQSEC1, IQSEC2, IQUB, IRAK1BP1, IREB2, IRF1, IRF2, IRF2-DT, IRF2BP1, IRF2BPL, IRF3, IRF5, IRF6, IRF9, IRS2, IRS4, IRX3, IRX4, IRX5, ISCA1,
ISCA2, ISCU, ISG15, ISG20, ISG20L2, ISL1, ISL1-DT, ISL2, ISLR2, ISM1, ISOC1, ISOC2, IST1, ITFG1, ITFG2, ITFG2-AS1, ITGA2, ITGA2B, ITGA3, ITGA5, ITGA7, ITGA9-AS1, ITGAE, ITGAV, ITGB1,
ITGB1-DT, ITGB1BP1, ITGB2, ITGB3BP, ITGB5, ITGB8, ITIH1, ITK, ITPA, ITPK1, ITPKB, ITPKC, ITPR1, ITPR1-DT, ITPR3, ITPRID2, ITPRIP, ITSN1, ITSN2, IVD, IVNS1ABP, IWS1, IZUMO1, IZUMO4, JADE1,
JADE2, JADE3, JAGN1, JAKMIP2, JAML, JAZF1, JKAMP, JMJD1C, JMJD1C-AS1, JMJD4, JMJD6, JMJD8, JMY, JOSD1, JOSD2, JPT1, JPT2, JPX, JRK, JRKL, JSRP1, JTB, JTB-DT, JUN, JUP,
KALRN, KANK1, KANK2, KANK3, KANSL1, KANSL1-AS1, KANSL1L, KANSL3, KANTR, KARS1, KAT14, KAT2A, KAT2B, KAT5, KAT6A, KAT6B, KAT7, KAT8, KATNA1, KATNAL1, KATNAL2, KATNB1, KATNBL1, KATNIP, KAZALD1,
KAZALD1-DT, KAZN, KBTBD11-OT1, KBTBD2, KBTBD3, KBTBD4, KBTBD6, KBTBD6-DT, KBTBD7, KBTBD8, KCMF1, KCNA1, KCNA3, KCNA5, KCNAB2, KCNB1, KCNB2, KCNC3, KCNC4, KCND2, KCND3, KCNG1, KCNG3, KCNH1, KCNH2,
KCNH3, KCNH6, KCNH8, KCNIP2, KCNIP2-AS1, KCNJ10, KCNJ11, KCNJ2, KCNJ2-AS1, KCNJ4, KCNJ5-AS1, KCNK1, KCNK4, KCNK4-CATSPERZ, KCNK5, KCNMA1, KCNMB4, KCNN3, KCNQ1OT1, KCNQ5, KCNS3, KCTD1, KCTD10, KCTD11, KCTD12,
KCTD13, KCTD15, KCTD16, KCTD2, KCTD20, KCTD21, KCTD21-AS1, KCTD3, KCTD5, KCTD7, KCTD8, KCTD9, KDELR1, KDELR2, KDM1A, KDM1B, KDM2A, KDM2B, KDM3A, KDM3B, KDM4A, KDM4B, KDM4C, KDM4D, KDM5A,
KDM5C, KDM6A, KDM6B, KDM7A, KDM7A-DT, KDSR, KEAP1, KGD4, KHDC1, KHDC4, KHDRBS1, KHK, KHNYN, KHSRP, KIAA0040, KIAA0232, KIAA0319, KIAA0319L, KIAA0408, KIAA0513, KIAA0586, KIAA0753, KIAA0825, KIAA1143, KIAA1191,
KIAA1328, KIAA1586, KIAA1671, KIAA1671-AS1, KIAA1958, KIAA2013, KICS2, KIF11, KIF13A, KIF14, KIF15, KIF17, KIF18A, KIF1A, KIF1B, KIF1C, KIF20A, KIF20B, KIF21A, KIF22, KIF23, KIF23-AS1, KIF26A, KIF27, KIF2C,
KIF3A, KIF3B, KIF3C, KIF4A, KIF5A, KIF5C, KIF6, KIF9, KIFBP, KIFC1, KIFC2, KIFC3, KIN, KIRREL1, KIRREL3, KIRREL3-AS3, KITLG, KIZ, KLC1, KLC2, KLC3, KLC4, KLF10, KLF13, KLF16,
KLF2-DT, KLF4, KLF7, KLHDC10, KLHDC2, KLHDC3, KLHDC4, KLHDC8A, KLHDC9, KLHL10, KLHL11, KLHL12, KLHL17, KLHL18, KLHL20, KLHL21, KLHL22, KLHL24, KLHL25, KLHL26, KLHL27, KLHL28, KLHL3, KLHL32, KLHL36,
KLHL42, KLHL5, KLHL7, KLHL8, KLHL9, KLK1, KLK4, KLK6, KLK8, KLLN, KLRG2, KMT2A, KMT2B, KMT2C, KMT2D, KMT2E, KMT5A, KMT5B, KMT5C, KNL1, KNSTRN, KNTC1, KPNA2, KPNA3, KPNA4,
KPNA5, KPNA6, KPNB1, KPNB1-DT, KPTN, KRABD3, KRABD4, KRABD5, KRAS, KRCC1, KREMEN1, KREMEN2, KRI1, KRR1, KRT10, KRT10-AS1, KRT18, KRT18P12, KRT19, KRT24, KRT75, KRT8, KRTAP4-1, KRTAP4-12, KRTAP4-2,
KRTAP4-4, KRTAP4-5, KRTAP5-5, KRTAP5-AS1, KRTCAP2, KRTCAP3, KRTDAP, KSR1, KSR2, KTI12, KXD1, KYAT1, KYAT3, L34079.2, L3HYPDH, L3MBTL1, L3MBTL2, L3MBTL3, LACC1, LACTB, LACTB2, LACTB2-AS1, LAMA4, LAMB1, LAMB2,
LAMB3, LAMC1, LAMC2, LAMP1, LAMP2, LAMTOR1, LAMTOR2, LAMTOR3, LAMTOR4, LAMTOR5, LAMTOR5-AS1, LANCL2, LAPTM4A, LARGE1, LARGE2, LARP1, LARP1B, LARP4, LARP4B, LARP6, LARP7, LARS1, LARS2, LAS1L, LASP1,
LATS1, LAYN, LBHD1, LBR, LBX1, LBX1-AS1, LBX2-AS1, LCA5, LCK, LCOR, LCORL, LCTL, LDAF1, LDAH, LDB1, LDHA, LDHB, LDHC, LDHD, LDLR, LDLRAD4, LEF1, LEKR1, LEMD1, LEMD2,
LEMD3, LENG1, LENG8, LENG8-AS1, LEO1, LEPROTL1, LETM1, LETM2, LETMD1, LETR1, LGALS1, LGALS3BP, LGALS8, LGALS8-AS1, LGALSL, LGI4, LGMN, LGR4, LGR5, LHB, LHFPL2, LHFPL5, LHFPL6, LHPP, LHX1,
LHX2, LHX6, LHX9, LIFR-AS1, LIG1, LIG3, LIG4, LIMA1, LIMCH1, LIMD1, LIMD2, LIMK2, LIMS1, LIN28B, LIN37, LIN52, LIN54, LIN7C, LINC-PINT, LINC00051, LINC00112, LINC00240, LINC00327, LINC00339, LINC00355,
LINC00466, LINC00467, LINC00471, LINC00472, LINC00479, LINC00602, LINC00620, LINC00662, LINC00665, LINC00667, LINC00671, LINC00680, LINC00853, LINC00863, LINC00869, LINC00877, LINC00881, LINC00886, LINC00910, LINC00921, LINC00933, LINC00937, LINC00957, LINC00958, LINC00970,
LINC01011, LINC01012, LINC01013, LINC01072, LINC01089, LINC01091, LINC01124, LINC01128, LINC01134, LINC01144, LINC01145, LINC01229, LINC01273, LINC01275, LINC01315, LINC01336, LINC01356, LINC01359, LINC01409, LINC01411, LINC01460, LINC01465, LINC01535, LINC01547, LINC01558,
LINC01569, LINC01600, LINC01605, LINC01607, LINC01635, LINC01638, LINC01664, LINC01730, LINC01750, LINC01762, LINC01775, LINC01778, LINC01779, LINC01780, LINC01806, LINC01844, LINC01910, LINC01970, LINC01990, LINC02018, LINC02029, LINC02076, LINC02105, LINC02133, LINC02142,
LINC02166, LINC02175, LINC02202, LINC02210, LINC02210-CRHR1, LINC02226, LINC02236, LINC02249, LINC02257, LINC02259, LINC02288, LINC02321, LINC02356, LINC02361, LINC02453, LINC02454, LINC02482, LINC02506, LINC02541, LINC02577, LINC02593, LINC02608, LINC02614, LINC02615, LINC02643,
LINC02693, LINC02709, LINC02739, LINC02762, LINC02777, LINC02846, LINC02851, LINC02880, LINC02893, LINC02901, LINC02980, LINC02981, LINC02985, LINC02987, LINC03014, LINC03015, LINC03057, LINC03100, LINC03146, LINC03234, LINC03235, LINGO1, LINS1, LIPA, LIPG,
LIPH, LITATS1, LIX1L, LIX1L-AS1, LL22NC01-81G9.3, LLGL1, LLGL2, LLPH, LLPH-DT, LMAN1, LMAN2, LMAN2L, LMBR1, LMBR1L, LMBRD1, LMBRD2, LMCD1, LMF1, LMF2, LMLN, LMNA, LMNB1, LMNB1-DT, LMNB2, LMNTD1,
LMO1, LMO4, LMOD1, LMTK1, LMTK2, LMX1B, LMX1B-DT, LNC-LBCS, LNCMB1, LNP1, LNPEP, LNPK, LNX2, LOC100129434, LOC100130612, LOC100131496, LOC100288123, LOC100288637, LOC100289230, LOC100419928, LOC100422399, LOC100505942, LOC100506235, LOC100507250, LOC100996660,
LOC101926907, LOC101927557, LOC101927572, LOC101927609, LOC101927687, LOC101927702, LOC101927993, LOC101928053, LOC101928107, LOC101928796, LOC101929073, LOC101929269, LOC101929408, LOC101929566, LOC101929609, LOC101929718, LOC102723324, LOC102724159, LOC102724594, LOC105274304, LOC105369147, LOC105369728, LOC105369885, LOC105370024, LOC105370103,
LOC105370921, LOC105370941, LOC105371062, LOC105371083, LOC105371240, LOC105371735, LOC105372165, LOC105372253, LOC105372295, LOC105372430, LOC105372480, LOC105372705, LOC105372725, LOC105372969, LOC105376060, LOC105377134, LOC107984010, LOC107984643, LOC107985020, LOC107985532, LOC107986277, LOC115308161, LOC122526780, LOC124900193, LOC124900217,
LOC124900268, LOC124900275, LOC124900372, LOC124900476, LOC124901355, LOC124901405, LOC124901449, LOC124902108, LOC124902280, LOC124902453, LOC124902629, LOC124902769, LOC124902860, LOC124903398, LOC124903629, LOC124903667, LOC124903750, LOC124903931, LOC124904039, LOC124904048, LOC124904137, LOC124904411, LOC124904522, LOC124904544, LOC124904613,
LOC124904695, LOC124904769, LOC124904795, LOC124904890, LOC124905176, LOC124905258, LOC124906892, LOC127814295, LOC388282, LOC391713, LOC646548, LOC729732, LOH12CR2, LONP1, LONP2, LONRF1, LOX, LOXL1, LOXL1-AS1, LPCAT3, LPCAT4, LPGAT1-AS1, LPIN2, LPP, LPP-AS2,
LPXN, LRAT, LRATD2, LRBA, LRCH1, LRCH4, LRFN3, LRFN4, LRGUK, LRIF1, LRIG1, LRIG2, LRIG3, LRIG3-DT, LRP10, LRP11, LRP12, LRP1B, LRP4-AS1, LRP6, LRP8, LRPPRC, LRR1, LRRC1, LRRC10B,
LRRC14, LRRC23, LRRC27, LRRC3, LRRC3-DT, LRRC34, LRRC37A11P, LRRC37A3, LRRC37A5P, LRRC37B, LRRC4, LRRC41, LRRC42, LRRC45, LRRC46, LRRC47, LRRC49, LRRC51, LRRC52, LRRC57, LRRC58, LRRC59, LRRC74B, LRRC75B, LRRC78P,
LRRC8A, LRRC8B, LRRC8C, LRRC8C-DT, LRRC9, LRRCC1, LRRFIP2, LRRIQ1, LRRIQ3, LRRK2, LRRN1, LRRN2, LRRTM4, LRSAM1, LRWD1, LSG1, LSM10, LSM11, LSM14A, LSM3, LSM4, LSM5, LSM7, LSR, LSS,
LTA4H, LTAP1, LTBP2, LTBP3, LTBP4, LTBR, LTN1, LTV1, LUC7L, LUC7L2, LUC7L3, LURAP1, LURAP1L, LUZP1, LXN, LY6K, LY6S-AS1, LYAR, LYNX1, LYPD3, LYPD5, LYPLA1, LYPLA2, LYPLAL1, LYPLAL1-DT,
LYRM1, LYRM7, LYRM9, LYSET, LYSMD1, LYSMD3, LYST, LZIC, LZTR1, LZTS2, LZTS3, MACF1, MACIR, MACO1, MACROD2, MACROH2A1, MAD1L1, MAD2L1BP, MAD2L2, MADCAM1, MAEL, MAF1, MAFA, MAFF, MAFG,
MAFK, MAFTRR, MAGED1, MAGED2, MAGEF1, MAGI1, MAGI2-AS3, MAGI3, MAGIX, MAGOH, MAGOH-DT, MAGOHB, MAGT1, MAHAC, MAIP1, MAK, MALAT1, MALSU1, MALT1, MALT1-AS1, MAML1, MAML2, MAML3, MAMSTR, MAN1A1,
MAN1A2, MAN1C1, MAN2A1, MAN2A2, MAN2C1, MANBAL, MANEA-DT, MANEAL, MANF, MANSC1, MAOA, MAP1A, MAP1B, MAP1LC3B, MAP1S, MAP2K1, MAP2K2, MAP2K3, MAP2K4P1, MAP2K5, MAP2K5-DT, MAP2K7, MAP3K10, MAP3K11, MAP3K12,
MAP3K13, MAP3K14, MAP3K20, MAP3K21, MAP3K3, MAP3K5, MAP3K6, MAP3K7CL, MAP3K8, MAP3K9, MAP3K9-DT, MAP4, MAP4K1, MAP4K2, MAP4K3, MAP4K3-DT, MAP4K5, MAP7-AS1, MAP9, MAPK11, MAPK14, MAPK1IP1L, MAPK6, MAPK6-DT, MAPK7,
MAPK8, MAPK8IP1, MAPK9, MAPK9-DT, MAPKAP1, MAPKAPK3, MAPKBP1, MAPRE2, MAPRE3, MAPT, MAPT-IT1, MARCHF10, MARCHF10-DT, MARCHF2, MARCHF3, MARCHF4, MARCHF5, MARCHF6, MARCHF6-DT, MARCHF8, MARCKS, MARF1, MARK1, MARK2, MARK3,
MARK4, MARS1, MARS2, MARVELD1, MARVELD2, MARVELD3, MAST1, MAST2, MAST4, MASTL, MAT2A, MAT2B, MATCAP1, MATCAP2, MATK, MATN1-AS1, MATR3, MAU2, MAVS, MAX, MAZ, MBD1, MBD2, MBD3, MBD3L1,
MBD4, MBD5, MBD6, MBIP, MBL1P, MBLAC1, MBLAC2, MBNL1, MBNL1-AS1, MBNL2, MBNL3, MBOAT1, MBOAT2, MBOAT7, MBP, MBTD1, MBTPS1, MBTPS2, MCAM, MCAT, MCC, MCCC1, MCF2L2, MCFD2, MCIDAS,
MCM10, MCM2, MCM3, MCM3AP, MCM3AP-AS1, MCM4, MCM5, MCM6, MCM7, MCM8, MCM8-AS1, MCM9, MCMBP, MCOLN1, MCOLN2, MCOLN3, MCPH1, MCPH1-DT, MCRIP1, MCRIP2, MCTP1, MCTS1, MCU, MDC1, MDFIC,
MDGA1, MDH1, MDH2, MDM2, MDM4, MDN1, MDP1, ME2, MEA1, MECOM, MECP2, MECR, MED1, MED10, MED11, MED12, MED12L, MED13, MED14, MED16, MED17, MED18, MED20, MED21, MED23,
MED24, MED25, MED26, MED27, MED29, MED4, MED6, MED7, MED8, MED9, MEF2A, MEF2C, MEF2C-AS1, MEF2C-AS2, MEF2D, MEGF6, MEGF8, MEGF9, MEIOC, MEIS1, MEIS2, MELTF-AS1, MEMO1, MEMO1P4, MEN1,
MEOX1, MERTK, MESD, MESP1, MET, METAP1, METAP2, METRNL, METTL1, METTL13, METTL14, METTL14-DT, METTL15, METTL16, METTL17, METTL18, METTL21A, METTL22, METTL23, METTL25, METTL25B, METTL26, METTL27, METTL2A, METTL2B,
METTL3, METTL4, METTL5, METTL6, METTL8, METTL9, MEX3A, MEX3B, MEX3C, MFAP1, MFAP3, MFAP4, MFGE8, MFHAS1, MFN2, MFNG, MFSD1, MFSD11, MFSD8, MGA, MGAT1, MGAT2, MGAT4A, MGAT4B, MGAT5,
MGC16275, MGLL, MGME1, MGRN1, MGST3, MIA2, MIA2-AS1, MIA3, MIAT, MIATNB, MIB1, MIB2, MICA, MICAL1, MICAL3, MICALL1, MICALL2, MICB, MICOS10, MICOS10-DT, MICOS13, MICU1, MICU2, MICU3, MID1,
MIDEAS, MIDN, MIEF1, MIEF2, MIER1, MIER2, MIER3, MIF4GD, MIF4GD-DT, MIGA1, MIGA2, MIIP, MILIP, MINCR, MINDY1, MINDY2, MINDY2-DT, MINDY3, MINK1, MIPEP, MIPEPP3, MIR124-1HG, MIR1258, MIR1284, MIR1289-1,
MIR1302-3, MIR130AHG, MIR132, MIR1538, MIR155HG, MIR17HG, MIR181A2HG, MIR191, MIR1915, MIR1915HG, MIR193BHG, MIR22HG, MIR301B, MIR3124, MIR3143, MIR3178, MIR3180-4, MIR3180-5, MIR3181, MIR3190, MIR3197, MIR3199-2, MIR31HG, MIR320A, MIR34AHG,
MIR3613, MIR3621, MIR3659HG, MIR3661, MIR3677, MIR3678, MIR378A, MIR378D2HG, MIR3912, MIR3913-1, MIR3928, MIR3936HG, MIR3978, MIR4258, MIR4276, MIR4422HG, MIR4428, MIR4449, MIR4458HG, MIR4466, MIR4479, MIR4505, MIR4506, MIR4512, MIR4515,
MIR4519, MIR4520-2, MIR4521, MIR4522, MIR4531, MIR4634, MIR4638, MIR4664, MIR4665, MIR4674, MIR4692, MIR4710, MIR4715, MIR4716, MIR4726, MIR4727, MIR4733, MIR4754, MIR4757, MIR4999, MIR5091, MIR5093, MIR5188, MIR548AW, MIR5588,
MIR5695, MIR5696, MIR5700, MIR5708, MIR5787, MIR583, MIR6068, MIR6077, MIR6124, MIR615, MIR618, MIR638, MIR6722, MIR6781, MIR6790, MIR6815, MIR6853, MIR7-3, MIR7-3HG, MIR7155, MIR759, MIR760, MIR762HG, MIR7845, MIR7854,
MIR7974, MIR8083, MIR891A, MIR9-1HG, MIR9-3HG, MIR933, MIR99AHG, MIRLET7I, MIRLET7IHG, MIS18A, MIS18BP1, MISP3, MITD1, MITF, MIX23, MKKS, MKLN1, MKLN1-AS, MKNK1, MKNK2, MKRN1, MKRN2, MKRN2OS, MKRN3, MKS1,
MKX, MLEC, MLF1, MLF1-DT, MLH1, MLLT1, MLLT10, MLLT3, MLLT6, MLST8, MLX, MLYCD, MMAB, MMACHC, MMADHC, MMD, MMP15, MMP16, MMP24OS, MMP28, MMS19, MMUT, MN1, MNAT1, MND1

Factor: ZSCAN22 (zinc finger and SCAN domain containing 22)
